Disease: high myopia-sensorineural deafness syndrome
Species: Rattus norvegicus
Database: Rat Genome Database disease ontology annotations
Description: A syndrome characterized by severe myopia and moderate to profound, bilateral, progressive sensorineural hearing loss that has material basis in homozygous or compound heterozygous mutation in the SLITRK6 gene on chromosome 13q31.1.
Identifier: DOID:0111628
Synonyms: deafness and myopia; deafness and myopia syndrome; DFNMYP
Parent terms: is a autosomal recessive disease; is a sensorineural hearing loss; is a syndrome; is a High Myopia; is a Deafness
Evidence codes: ISO sequence orthology; ISS sequence or structural similarity

Genes annotated directly (1):
- Slitrk6 (SLIT and NTRK-like family, member 6): ISO from OMIM; ISO from ClinVar PMID:23543054; ISS from MouseDO
